Organism: Macaca mulatta
Source: Gene Ontology annotations
Aspect: biological process
Evidence codes: IEA electronic annotation

Genes annotated directly (2):
- PTX3 (pentraxin 3): involved in, IEA
- APCS (amyloid P component, serum): involved in, IEA

Further genes annotated to more specific terms (10):
MESD, GDPD5, BACE2, MGAT4D, ITM2C, ACOT8, ITM2B, ADAM10, CST3, ITM2A

GO term: negative regulation of glycoprotein metabolic process
Any process that stops, prevents or reduces the frequency, rate or extent of glycoprotein metabolic process.
Identifier: GO:1903019
Synonyms: down regulation of glycoprotein metabolic process; down regulation of glycoprotein metabolism; down-regulation of glycoprotein metabolic process; down-regulation of glycoprotein metabolism; downregulation of glycoprotein metabolic process; downregulation of glycoprotein metabolism
Parent terms: is a negative regulation of protein metabolic process; is a regulation of glycoprotein metabolic process
Regulates: negatively regulates glycoprotein metabolic process
Child terms with annotated genes: negative regulation of glycoprotein biosynthetic process (9); negative regulation by host of viral glycoprotein metabolic process (2); negative regulation of elastin catabolic process (1)
